Disease: Meier-Gorlin syndrome 6
Species: Homo sapiens
Database: Alliance of Genome Resources disease annotations
Description: A Meier-Gorlin syndrome that has material basis in heterozygous mutation in the GMNN gene on chromosome 6p22.
Identifier: DOID:0080517
Synonyms: GMNN-related condition; MGORS6
Parent terms: is a autosomal dominant disease; is a Meier-Gorlin syndrome
Evidence codes: IAGP association of genotype and phenotype

Associated genes (1):
- GMNN (geminin DNA replication inhibitor): implicated, IAGP
